Organism: Homo sapiens
Source: miEAA, miRTarBase mature

microRNAs (11):
hsa-miR-101-3p hsa-miR-186-5p hsa-miR-4436b-5p hsa-miR-5591-3p hsa-miR-660-5p hsa-miR-5197-3p hsa-miR-6509-3p hsa-miR-30a-5p hsa-miR-193a-3p hsa-miR-26b-5p hsa-miR-4662a-3p

microRNA set: SMN2
